Organism: Homo sapiens
Source: Harmonizome dataset BioGPS Human Cell Type and Tissue Gene Expression Profiles
Set type: cell type or tissue
Association: gene-cell type or tissue associations by differential expression of gene across cell types and tissues
Measurement: gene expression by microarray

High expression (686):
SLC8B1, RASGEF1A, HDHD3, TM7SF2, BABAM2, AS3MT, MOCOS, CYP11A1, ATP4A, ARHGEF40, LINC00652, SOAT1, DLK1, KCTD14, SULT2A1, STAR, GATA6, PRKAG1, TBX3, BPY2, MGARP, SIGLEC11, PITX3, SPTSSA, HSD3B2,
CYP17A1, ABCF3, KCNN2, ST8SIA5, THAP1, RGN, HHLA1, DEPTOR, MRPL49, GSTA3, FDX1, DOC2B, SUFU, CBY1, FADS2, CREBL2, SDC3, TGM6, GSTA4, ASCC1, ELP1, C3orf36, RDX, AKT1S1, CCN3,
ZNF503, BCORL1, COX7A2L, DHCR24, VAPA, QPCT, KCNK3, ALAS1, VAT1, EPHX1, KLHDC8B, NSFL1C, KRTAP4-4, MRPL33, RHOB, RASGRF2, SLC27A1, GJB4, ADAMTSL2, RPL41, ALDH3A2, AKR1B1, HELB, CFAP47, STARD6,
RIMS2, C8orf33, FDXR, CYB5B, CTSA, TMEM184C, RARRES2, ZNF222, HSPE1, SLC16A9, LRRC43, ZKSCAN3, DDR2, HOXB2, SCARB1, C2CD2, CYP11B1, PORCN, HSD3B1, HOXA5, SLC16A2, PNMT, WHR1, GASK1B, CYP11B2,
SLC26A2, MOB4, SLC47A1, CYP21A2, ABCB1, DBH, MC2R, TH, TKFC, SLC66A1, ABCC3, RAB20, PAPSS2, ACSF2, VSTM4, DDO, GLI1, SCPEP1, EPB41L1, MGST1, CHST5, ST7L, NIT1, ALG14, GSTM1,
SCAP, SPRY4, MBOAT7, INHA, SH3BP5, PLEKHA5, SIAH2, UNC5D, MEIS1, TSPAN12, MVP, PTS, FBLN5, USP13, CYB561, LONP1, MSLNL, BST2, GSX2, CERS2, GRPEL1, ZBED1, MAP3K5, TFE3, NDUFB4,
PRKACA, ECE1, DHCR7, TMPRSS7, NPC1, SYNPO, S1PR1, APOC1, LDLR, IDH1, FAH, TBC1D4, WDR5B, ALPL, ZNF486, ADIPOR2, RANBP3, SLC25A3, PNKP, CREB3L2, NECAB3, GSTA1, HOXC12, MSMO1, RUNDC3B,
PTPRH, MNMIP1, GNPDA1, AOX1, HOXA4, TNXB, CASR, KCNQ1, RBBP7, WNT3A, CPB1, KRT38, COLEC11, RAB38, PLEK2, HS1BP3, C7, MRPL24, COL15A1, SDF2, TXNRD1, ZBED10P, SUOX, TACR2, DAB2,
CDKL3, AMACR, CYB561A3, CYB5R3, NR0B2, MAML1, LSM1, PRDX3, EVI5L, SUGCT, OVGP1, BBLN, JADE3, GIPC2, NDUFC2, ZBTB22, TPD52L1, MPV17, UNC80, TMPRSS6, C1RL, SREBF1, CDKN1C, SEC24A, TESK1,
REXO1, AVPR1B, ARMC9, GNPTG, PCDHAC1, CHCHD2, METTL9, TOB1, SRXN1, UBAP1, CCND2, URGCP, OR2T6, MRPL30, POR, OSBP, SH3BP1, MERTK, OR10A4, UBE2B, RTN4RL1, PEBP1, ACADVL, DLG5, LRRC59,
ATP1B3, PNPLA4, ENAM, TNS2, CREB3L1, FLOT1, MTMR11, PBX3, RBP1, AAMDC, IRAG1, RNF10, RPS26, DGAT1, ALAD, TMEM245, ETV5, ZNF331, DDB1, SLCO2A1, MAGEC2, ACTRT3, EYS, PDGFD, AGTR1,
ARMCX2, MC1R, ERCC2, SLC23A2, LY6D, WHRN, OLFML3, RARG, OSGIN1, AGO3, BEND3, GNS, NR4A3, AADAC, VTN, SLC22A14, PTGFRN, GINS3, PLAT, EEF2KMT, IGDCC3, PLP2, XYLT1, SORBS2, TMPRSS9,
CHGA, AP5S1, SEMA3B, NXPH1, SLIT2, FBXO21, ABCG1, BCL9, TRAPPC3, ZFP1, BCAS3, MEP1B, PXMP4, NR4A2, SLC25A20, SRD5A2, BSDC1, HMGCL, ABTB2, BAMBI, ZNF277, LY6G6C, B3GNT4, PLB1, APOE,
POLDIP2, TMEM89, PACSIN2, H2AC25, RNF144A, COASY, TDRD10, ANAPC13, CDCA2, IYD, ARFIP2, NIBAN2, ST3GAL5, CASP9, DNAH6, ARMCX4, MBD6, HECTD3, GPD1L, FADS1, GRAMD1B, MYO7A, TRAPPC2L, IRF2, SLC1A4,
SEMA6A, IGF1R, MINAR1, BCKDHA, SMURF1, CCDC69, CDC42EP1, COX16, LZTS2, TMEM147, NDUFB11, MCOLN1, CHD2, MTMR8, SEC14L1, VAPB, H19, CREB3, PRAMEF12, B4GALT5, HSD17B10, FAM222A, MOXD1, REG1CP, RBKS,
KCNJ8, DRP2, PPIF, STARD10, DNAJC12, PLAGL1, CTH, ANKRD30A, ACO1, DNAJC27, LRMDA, LGALS3BP, PYHIN1, TRMT112, COA7, NPTX2, TPT1, GRHL3, ZNF496, UGCG, TST, ABO, ALDH1L2, TRIM46, SNCG,
UQCC1, CUTA, GRIP2, CAMK1, KLHL32, DOLK, PRKCA, PCBP2, NR0B1, DCLRE1B, EXO1, CRLF2, FAM114A1, C6orf15, RHPN1-AS1, FBLIM1, IQCJ, FOSL2, GSTM2, RERG, PKD1L3, COMT, ADI1, ERMP1, EPX,
VSIG4, PBXIP1, SERPINA11, MXRA5, NAT9, KCNIP4, ZBTB40, ARC, WDR83OS, SNX3, TNFSF18, CHAD, PIGP, WFDC12, PCDHB12, PEG10, EBP, NDUFB1, HOXC6, EOMES, ATP6V1G1, ACP2, WFDC10B, LEPROT, RNASE8,
NDUFS2, MIP, MED12, SEMA4G, LIPE, DEXI, NFS1, MCFD2, DCP1A, STYXL2, CKMT2, HGSNAT, ERAL1, IRS2, JAGN1, ZFAND3, IGLV4-3, WDR45, PFKFB1, ABCA1, DNAAF6, ME1, TGM5, ZNF460, WNT11,
PSMD5, C1QA, MOCS2, TGM1, SLC41A3, MIR22HG, STX17, CORO6, SNX21, LAMC3, RETSAT, HIBADH, TULP3, CES2, KLHDC8A, PLIN1, FEV, FGG, FCN3, MICALL2, QPRT, SERPINA5, GRHPR, FERMT1, ABI3BP,
GGT5, CCN5, DNAJB13, CLCN7, TCTA, ARHGEF17, MIMS2, LMAN2L, BATF3, GANAB, RBM15B, NQO2, MXRA7, AGXT, RNF31, OXGR1, SLC40A1, JMJD4, CLPTM1, ITIH6, ADIPOQ, PGLYRP4, FCRLB, TIMM8B, SLC16A7,
RNF167, MTSS1, COQ8A, CDX1, CHGB, SSR2, FBXO16, UNG, LOC114224, CIDEB, SGK1, OR2A1, ARHGEF38, RPRD1B, TIMM13, SNX33, ABCD1, GRPR, NAA60, SERF2, FNDC4, HYMAI, ABHD14B, ESAM, CFL1P1,
C6orf58, OR8S1, AQP9, ZNF25, IGFBP5, ZSCAN9, ST3GAL4, MAPK13, AKAP7, ZMIZ1, SERINC5, PIGH, NTAQ1, GBE1, C1QTNF1, DUSP18, RAB31, HIGD2A, ATP5F1C, EXD2, UBAP2, NDUFC1, CNPPD1, TXN2, GSTT1,
HOXC8, FUCA2, FOXR2, TBXA2R, SIRPB1, TMEM108, CCDC43, CD14, BHMT, HOXD8, SMCP, HSPB6, LYVE1, SLC35B2, WFDC1, ERGIC3, CSDC2, ECHDC3, RAMP2, PLEKHO2, RORC, CHDH, HROB, ALOX15B, FMO4,
ZMYM1, RNF5, KIR2DS1, NHERF1, MOSPD3, EGR1, SGSH, HOXA6, BCAR3, TRMT2A, TLNRD1, COA4, TMEM63B, DIRAS3, SERINC3, AQP7, KIAA1549, SPG21, TCTN1, CACNA1E, ARRDC1-AS1, CYP51A1, SCAMP2, PLTP, NDUFS8,
SMS, NRG2, DXO, CST4, VCAM1, MAGED1, WDR81, PEX19, TCN2, KMT5C, KDM5D, ZNF19, ERMAP, TINAG, ATP5PF, MT1E, IL25, TTC29, JADE2, HEYL, NDUFA11, MLEC, PIP5K1A, ROR2, OR5L2,
SETD1B, MAP3K19, RGS5, ACSL4, RPS6KA6, GSTZ1, TRIM62, VEGFC, ITIH2, RFXAP, PACSIN3, GIPR, AXIN1, ZNF609, ANKRD29, SLC29A3, FICD, CHMP7, SPR, COBLL1, RPL7A, DUSP19, RAB11A, COQ10B, EOLA1,
HSPD1, PARK7, PLPP1, VDR, PADI1, NANP, COX7A1, LMF1, TAS1R2, HEBP1, BGN

Low expression (222):
CDC23, PMS2P3, NUP133, RSL24D1, GTF2H1, CAB39, CUL1, DYNC2I1, ARFGAP1, ZNF839, TRIM33, STAMBP, JAG2, TYW2, KRT1, ICAM5, PCNP, SEL1L, AGRN, FAM32A, TAS2R16, XPA, TGIF2, INHBC, PFKP,
GOLGA8B, IVNS1ABP, DGKD, RB1CC1, BTBD1, MTIF2, GUCY2D, ARMC1, FKBP3, MMS19, VPS35, FTCD, HNRNPDL, KMT2E, TAF1D, GALNT7, FOLH1, ADD3, BRD8, PPP1R12A, EPHB6, CASZ1, RPS6KA5, TP53BP2, COMMD8,
ADAM10, SEC62, PAPSS1, AMD1, PGLYRP1, APOL5, ATG5, HPN, NFIX, OR7E47P, RMI1, LUC7L3, ABCF2, HNRNPU, TENT4A, MAPK6, HNRNPH3, TNNT3, SEMA4F, C5orf22, GPR137B, DNTTIP2, LRIG1, USP16, PRPF18,
UBXN4, WAC, HIC2, MBD4, CXCR1, EIF2S2, PTMA, DHX15, MAP3K7, CASP3, PCYT2, GOLGA8A, OR2S2, STK25, USP47, RBM39, HPF1, OGA, ECHDC1, AGPS, RWDD1, CLK4, RASA1, CDK17, BUD31,
WSCD1, YIPF5, FNTA, ACTR2, JMJD7, YTHDC1, LILRA6, PPP2R3B, IGBP1, GARS1, ZDHHC13, GON4L, PPP2R3C, EVI2A, OR10J1, CAND1, HSF2BP, PPDPF, ITGA6, MAP4K4, DHX9, CRBN, SENP6, CNOT2, VRK2,
MTIF3, RSRC2, PSD, PEX14, BCAS2, POLR3C, PCM1, C1QTNF3, RPL21, EIF3J, ENTPD4, MEP1A, TAS2R1, KATNA1, PTEN, WDR73, CHODL, INSIG2, ARGLU1, MTMR2, DEK, EIF3E, SSB, GOLGA4, LY6G5C,
DLK2, SCML1, IFNA16, RBM22, KCTD7, ZNF536, KDM3A, IL11RA, WDR54, FGGY, MASP2, NUCB2, MARK1, TRHR, CEP164, RNF6, FABP5, ZBED5, NME6, ZC3H15, ARIH1, PCDHGA3, NFRKB, SGPP1, DDX1,
CARS1, HNRNPM, CGA, UBA2, GOLGA8H, PCDHA6, GRM6, ACSBG2, NASP, IL19, PAXIP1, SAFB, BRD7, KDM8, NEMF, CA12, KHK, SSUH2, HNRNPA3, HSP90AA1, NXF2, EIF3H, IKZF4, MAP3K4, COPS5,
SLAMF1, CLCF1, CNTLN, NARF, CENPE, FBXO11, BOP1, DDX21, WRAP53, EPRS1, PKD1, SLC75A1, RIOX2, ERGIC2, EPB41L4A-AS1, MATR3, ABHD17B, HK1, NEIL3, BPTF, DAO, PRKX

Gene set: Adrenalgland
Either of a pair of complex endocrine organs near the anterior medial border of the kidney consisting of a mesodermal cortex that produces glucocorticoid, mineralocorticoid, and androgenic hormones and an ectodermal medulla that produces epinephrine and norepinephrine. (BRENDA Tissue and Enzyme Source Ontology, BTO_0000047)
